Gene set: IL-7 Signaling Pathway(Homo sapiens)
Species: Homo sapiens
Database: Harmonizome dataset WikiPathways Pathways 2014
Link: http://www.wikipathways.org/instance/WP205_r80223
Set type: pathway

Genes (25):
- AKT1 (AKT serine/threonine kinase 1)
- BAD (BCL2 associated agonist of cell death)
- BCL2L1 (BCL2 like 1)
- CCND1 (cyclin D1)
- CDKN1B (cyclin dependent kinase inhibitor 1B)
- FYN (FYN proto-oncogene, Src family tyrosine kinase)
- GSK3B (glycogen synthase kinase 3 beta)
- IL2RA (interleukin 2 receptor subunit alpha)
- IL2RG (interleukin 2 receptor subunit gamma)
- IL7 (interleukin 7)
- IL7R (interleukin 7 receptor)
- JAK1 (Janus kinase 1)
- JAK3 (Janus kinase 3)
- MAP2K1 (mitogen-activated protein kinase kinase 1)
- MAP2K2 (mitogen-activated protein kinase kinase 2)
- MAPK1 (mitogen-activated protein kinase 1)
- MAPK3 (mitogen-activated protein kinase 3)
- MYC (MYC proto-oncogene, bHLH transcription factor)
- PIK3R1 (phosphoinositide-3-kinase regulatory subunit 1)
- PIK3R2 (phosphoinositide-3-kinase regulatory subunit 2)
- PTK2B (protein tyrosine kinase 2 beta)
- STAT1 (signal transducer and activator of transcription 1)
- STAT3 (signal transducer and activator of transcription 3)
- STAT5A (signal transducer and activator of transcription 5A)
- STAT5B (signal transducer and activator of transcription 5B)
